Organism: Homo sapiens
Source: miEAA, NPInter mature

microRNAs (2):
hsa-miR-212-5p, hsa-miR-106a-3p

microRNA set: RP4-635E18.7
